Compound: ebastine
Species: Homo sapiens
Database: DSigDB
Evidence: ChEMBL activity

Targets (1):
- MTOR (mechanistic target of rapamycin kinase): Potency 20749.1 nM; Potency 4645.1 nM
